Organism: Homo sapiens
Source: ChEA3 tissue library, all tissues
Content: genes co-expressed with the factor in samples of this tissue

Co-expressed genes (300):
MOGAT2, NR1H4, CES2, OTC, CREB3L3, CYP4F2, ALDOB, PRAP1, KHK, CYP4F12, CYP2C18, CDHR5, GBA3, SLC39A5, CLRN3, HNF4A, CDHR2, ITIH1, PCK1, MAT1A, SLC2A2, MTTP, NAT2, MYO1A, SLC28A1,
SEC16B, ABCG8, SELENOP, AKR7A3, FABP1, PCK2, MEP1A, PLG, CYP2C9, ADH1C, EPS8L3, GLYCTK, NHERF4, AMN, UGT2B7, UGT1A4, ENTPD8, APOA5, SLC23A1, SLC22A1, PHGR1, LGALS4, AGXT, BTNL3, HAO1,
C8A, CCL15-CCL14, G6PC1, GUCY2C, GUCA2A, TMEM82, MTND4P20, ADH6, AOC1, ITIH4, GPA33, CDH17, HP, CLCA1, CYP4A11, CPB2, XPNPEP2, ENTPD5, PBLD, TMIGD1, SLC17A4, SLC6A19, APOC3, C8B, MISP,
PAH, DPEP1, ACSL5, C1orf115, TAT, KRT20, F9, DPYS, CDX1, ACE2, CYP8B1, SLC22A7, TDO2, ISX, SLC13A2, ACSM5, SLC5A1, MBL2, CYP2B6, ENPEP, SLC5A9, SI, PTPRH, PRR15L, CDX2,
CHP2, CYP2C8, SLC7A9, TSPAN8, SLCO1B1, CYP4A22, ANGPTL3, ADH1A, ANPEP, C3P1, CYP2J2, HPR, GJB1, SERPINA4, GUCA2B, GYS2, MUC13, BTNL8, SERPINC1, F11, AADAC, APOC4-APOC2, SLC38A3, CPO, SLC10A2,
APOC2, ORM2, VIL1, HSD17B6, CYP2A6, DGAT1, FABP2, F7, CYP2E1, ACE, ORM1, ACSM2B, AKR1C4, APOBEC1, F2, MUC3A, BAAT, CFHR5, HPX, FTCD, MEP1B, C6, PLS1, C2, HPD,
ALB, HGD, MUC17, ACSM2A, GPT, CYP2D6, C9, ZG16, PROC, DHRS11, KNG1, ARG1, AFM, RBP2, DEFA6, ACOX2, RP4-608O15.3, A1CF, C4BPA, HRG, HSD11B2, CFHR3, ADH4, UROC1, RP11-400G3.5,
SLC15A1, SDCBP2, PLA2G12B, CYP3A4, LPA, BAIAP2L2, BHMT2, F12, CFB, SAA4, INHBC, BHMT, UGT2A3, DEFA5, ANG, UGT1A3, NAALADL1, TMPRSS6, VTN, SLC51B, SLC25A47, GNMT, MTARC2, EPCAM, FMO3,
HAO2, HNF4G, APOH, RP5-966M1.6, ASL, TM4SF20, ABCG5, TMEM253, C11orf86, RBP5, HGFAC, ABCC6, CAPN5, ACOT12, TMEM176A, UGT2B4, HHLA2, PGLYRP2, ITLN2, FGB, FABP6, PON1, APOA4, USH1C, CFHR4,
APOC1, PPP1R14D, MST1, AMBP, SLC5A12, MAOA, MLXIPL, SDS, PLA2G2A, ACY1, ABCB11, GBP7, FMO5, F13B, UGT2B10, SLC27A2, HAAO, CFHR2, CIDEB, FGL1, SULT1A2, GNA11, A1BG, APOF, SERPINF2,
UGT2B15, FUT3, TRIM15, C4A, REG4, PLGLB2, HKDC1, UNC5CL, ITIH3, EHHADH, HPN, SERPINA1, ENPP7, CCL25, C17orf78, TST, EPHX2, IL22RA1, OLFM4, SLC46A3, CLDN15, DMBT1, GLYAT, FGA, AOX1,
UGT1A1, ADGRG7, CYP2C19, HABP2, AGXT2, TM6SF2, ADAMDEC1, TFR2, REG3A, GSTA1, PRODH2, MASP2, MALRD1, MTMR11, ASGR2, SEMA4G, HSD17B11, CGN, CMBL, SLC9A3, MYO7B, ALPI, MALL, FCGBP, C1S

Transcription factor: NR1I2 (nuclear receptor subfamily 1 group I member 2)
